Organism: Canis lupus familiaris
Source: Gene Ontology annotations
Aspect: cellular component
Evidence codes: IBA biological aspect of ancestor; IEA electronic annotation

Genes annotated directly (3):
- A0A8I3S4Q3: is active in, IBA
- SLC17A9 (solute carrier family 17 member 9): is active in, IEA
- VAMP8 (vesicle associated membrane protein 8): is active in, IBA

GO term: mucin granule
A secretory granule that contains mucin.
Identifier: GO:0098594
Parent terms: is a secretory granule
